ZNF700 (zinc finger protein 700)
Homo sapiens, ChEA3, GTEx co-expression library

Content: the 300 genes whose expression follows the factor's most closely across GTEx samples

Co-expressed genes (300):
MDM4 ERCC5 AKAP17A EML4 IRF3 ANKHD1 ADAT2 METTL17 NGRN RTL6 KIFBP MOGS HNRNPH1 PAN3 CASP2 SRSF2 PPP4R3A NADSYN1 LSM8 PFDN1 NKIRAS1 PIGL DUS1L DDX39B PTBP1
IKBKB GTF2H5 PPP1R3F SOBP CCDC92 RTL8C ZNF44 MOCS2 CDK3 FAM193B SEPSECS AKTIP TENT2 IRAK4 GTF3C2 APH1A KHNYN SLC35H1 TNFRSF14 CYP2R1 MCM9 BMERB1 RAD9A TTC31 PARP12
OTUD6B-AS1 ZNF121 DYNLL2 ZNF207 ZNF266 PCGF3 ZFR THAP10 FAM111A OGT CLK2 GGA3 ALDH16A1 SLC30A7 POLM WDR55 FAM50B PNN MRFAP1 RNPEP CHST10 CD99L2 ZNF600 ZNF271P STAT6
PSMA3-AS1 NUDT3 MEGF8 XRCC3 IST1 ISCA1 BRMS1L RNF11 ATP6V1E1 ADPGK WDR7 DNAAF9 HNRNPD ZNF428 PSD4 GET1 ARRDC1 ARL3 ZNF655 ZNF853 COPS6 PFN2 SLC50A1 TRIM23 TTC1
UBE2V2 HDDC2 SKP1 HABP4 SELENOW ACYP2 TMEM242 TRABD PAIP2 KHDC4 TTC7B GTPBP3 ZMYM6 HDGFL3 TOP3B QARS UBE2L3 ATP13A1 TMEM259 RRAGA TYK2 LARP6 GPBP1L1 TTC17 NFE2L3
DYNLRB1 ALG13 PARK7 NLGN1 SF3B1 FBXL17 FAM168A ZBTB47 PROSER1 ANKRD49 FBXW11 AP4S1 SNAPC5 C1orf216 GUSB ZNF771 PRKD2 RBM39 BRWD3 TP53INP1 RPS9 UBQLN2 AMIGO1 VBP1 ZNF587B
MTMR9 AKAP6 LINC00882 COPS7A GDF11 MSANTD4 BOLA3-DT RNF41 SMIM8 ELMO3 STOML1 ERI3 VCF2 VAMP8 FNBP4 LLGL2 FAM168B ATPAF1 ZDHHC6 OSBPL1A NCAM1 WSB2 KIF1B KIFAP3 CAMTA1
CBX1 MAP3K1 ATP1A2 PRPF3 FDX2 NFATC2IP ZSCAN16-AS1 NABP2 ZNF217 SNRNP25 LINC01963 FAM161B SGCB PINK1 ARL2 PTPN11 UBE2M DHX15 ATAD2B SHISA4 NUTF2 CDK2AP1 SMIM13 ASB1 GAK
AP1G1 COG3 TAPBP SERP2 PCMT1 PNMA1 PRNP SRSF4 PELI3 WASF3 RHEB LYRM2 PHYKPL DCLK2 EMC4 NACC2 SNHG33 F11R LOH12CR2 CEPT1 SPG11 DNM1L NDUFA5 ARMC1 POLR2F
BTAF1 MOV10 SUDS3 BAZ2A MAPRE2 SREK1 TEPSIN KIAA0408 RREB1 PPP5D1P PRP4K ZFYVE9 DNM2 CTNND1 DYNC1H1 COPS9 MAGI2 NDUFAF4 YWHAE H2AZ2 MED23 C1RL-AS1 RPL18 ZSWIM9 PFDN2
PPP2CB MKKS PFDN4 TRPC4AP CCDC127 FAM219A RPL11 SPIRE1 OGFOD2 NUDCD3 MON1A MRAS DIPK1A EID1 PTBP3 NDUFB8 HDHD2 PCDH9 GNAO1 RIPK1 DNAL1 SLC45A1 PIN1 FTO INO80D
ZNF883 TSR2 ZCCHC8 ANK2 ZNF583 CCNT2 TTLL1 TAF13 SERINC1 COASY CNRIP1 MOAP1 RABEP2 C3orf18 NBEAL2 ANO9 FHIP1B GPRASP3 SCAMP2 DOK5 VAPB RUSC2 CWC27 SYT11 ZNF667-AS1
